Organism: Mus musculus
Source: Enrichr
Each entry lists genes associated with a phenotype.

Atp8a2, Dst, Zfp106, Gdap1 (MP:0002883 chromatolysis)
Grin2b, Slc6a9, Dlg4, Clstn1, Grin2c, Grin1, Mapk8ip1, Mapk8ip2 (MP:0002888 abnormal NMDA-mediated synaptic currents)
Lmx1b, En1, Otx1, Dyrk1a (MP:0002892 decreased superior colliculus size)
Scarb2, Myo6, Otog, CMAHP, Slc26a4, Tecta (MP:0002895 abnormal otolithic membrane morphology)
Nr1h2, Srd5a1, Oxt, Rxfp1, Clock, Dll3, Kpna1 (MP:0002907 abnormal parturition)
Chga, Syt1, Cyp11a1, Cadps, Wnt4, Drd5 (MP:0002909 abnormal adrenal gland physiology)
Gjd2, Gabbr2, Sst, Gabbr1, Slc32a1, Gria4 (MP:0002911 abnormal inhibitory postsynaptic potential)
Mapt, Pten, Disc1 (MP:0002915 abnormal synaptic depression)
Cadps2, Rims1, Cnr1 (MP:0002918 abnormal paired-pulse facilitation)
Crebbp, Pde4b, Add2, Nrgn, Stx1a (MP:0002923 increased post-tetanic potentiation)
Ret, Ednrb, Ihh, Aebp2, Sox10 (MP:0002926 aganglionic megacolon)
Zap70, Ids, Prg4, Plat, Il6st, Mmp9, GULOP (MP:0002936 joint swelling)
Ednrb, Kit, Tbx10, Mitf, Mcoln3, Pax3, Eif3c (MP:0002939 head spot)
Nrn1, Zfyve26, Ephb2 (MP:0002946 delayed axon extension)
Prop1, Serp1, Tpo, Pax8, Hoxa3, Pax3, Tshr (MP:0002951 small thyroid gland)
Ccn3, Ltbp4, Calr (MP:0002952 ventricular cardiomyopathy)
Ulk4, Rnd3, Sptan1, Bicd2 (MP:0002958 cerebral aqueductal stenosis)
Bbs10, Gstk1, Col4a1, Mas1 (MP:0002959 increased urine microalbumin level)
Scube3, Stat3, Hps4 (MP:0002963 decreased urine protein level)
Cacnb3, Adora2a, Agtr2, Itga7, Ada, Foxm1, Pdc (MP:0002975 vascular smooth muscle hypertrophy)
Zeb1, Dst, Hfe, Tbx10, Atp2b2, Scn1a, Zmpste24, Nox3 (MP:0002980 abnormal postural reflex)
Panx1, Rorb, Dscam, Pdcd1, Ptf1a, Neurod1 (MP:0002983 increased retinal ganglion cell number)
C1qtnf5, Ccnd1, Six6, Foxn4, Pou4f2 (MP:0002984 retina hypoplasia)
Slc12a3, Tfap2b, Kcnj10, Akr1b1, Stk39, Slc4a11, Gpr4 (MP:0002986 decreased urine calcium level)
Ppp3ca, Ace, Ptger3, Aqp2 (MP:0002987 abnormal urine osmolality)
Dlg1, Pdgfra, Foxd1, Six1, Lzts2, Dact1, Robo2 (MP:0002990 short ureter)
Cers4, Zdhhc21, Plin2 (MP:0002991 abnormal sebaceous gland physiology)
Cers4, Scd1, Elovl3, Krt10 (MP:0002992 abnormal sebaceous lipid secretion)
Map3k4, Wt1, Sry, Gadd45g, Tcf21, Nr0b1, Gata4, Fgfr2 (MP:0002995 primary sex reversal)
Map3k4, Sry, Nr0b1 (MP:0002996 ovotestis)
Gal, Lhcgr, S100a6 (MP:0002997 enlarged seminal vesicle)
Mmp13, Col1a1, Cnn1, Gsk3b, Irs1, Col9a1, Nos2, Ptgs2 (MP:0002999 abnormal bone healing)
Klf7, Nfib, Itsn1, Mapk8ip3, Cers2 (MP:0003005 abnormal hippocampal fimbria morphology)
Ripply3, Chd7, Pax3, Vegfa, Pbx1 (MP:0003007 ectopic thymus)
Cdkn1a, Chek2, Mdm4, Ip6k2, Trp53, Mdm2 (MP:0003010 decreased mortality induced by ionizing radiation)
Rdh12, Rbp1, Rdh11, Rdh5, Rho, Plin2, Rpe65, Rlbp1 (MP:0003011 delayed dark adaptation)
Wwox, Slc9a8, Wnk4, Slc4a1, Slc4a4, Slc4a5, Slc26a7, Atp6v1b1 (MP:0003017 decreased circulating bicarbonate level)
Nt5e, Timp4, Nos1 (MP:0003023 decreased coronary flow rate)
Ednrb, Ca2, Sod2 (MP:0003027 abnormal blood pH regulation)
Slc12a1, Wnk4, Bsnd, Hif1an (MP:0003028 alkalosis)

Collection: MGI Mammalian Phenotype 2017
